microRNA set: negative regulation of catalytic activity
Species: Mus musculus
Database: miEAA, miRPathDB GO Biological process mature

microRNAs (4):
- mmu-miR-133b-3p
- mmu-miR-1936
- mmu-miR-1905
- mmu-miR-34b-3p
